# aspirin-induced respiratory disease

Organism: Homo sapiens
Source: Alliance of Genome Resources disease annotations
Evidence codes: IAGP association of genotype and phenotype; IEP expression pattern

An intrinsic asthma that is characterized by severe and prolonged airway obstruction after the ingestion of aspirin or other non-steroidal anti-inflammatory drugs.

Associated genes (24):
- SPINK5 (serine peptidase inhibitor Kazal type 5): implicated, IAGP PMID:22570283
- ALOX5 (arachidonate 5-lipoxygenase): implicated, IAGP PMID:14749922
- HLA-DRB4 (major histocompatibility complex, class II, DR beta 4): implicated, IAGP PMID:25975240
- IL4 (interleukin 4): implicated, IAGP PMID:20921925
- PTGER2 (prostaglandin E receptor 2): implicated, IAGP PMID:15496426; IAGP PMID:17496729; IAGP PMID:20587336 | marker, IEP PMID:22123288; IEP PMID:26747755
- HLA-DRB3 (major histocompatibility complex, class II, DR beta 3): implicated, IAGP PMID:25975240
- PTGER4 (prostaglandin E receptor 4): implicated, IAGP PMID:17496729 | marker, IEP PMID:26747755
- PTGER3 (prostaglandin E receptor 3): implicated, IAGP PMID:20587336; IAGP PMID:17496729
- HLA-DRB1 (major histocompatibility complex, class II, DR beta 1): implicated, IAGP PMID:25975240
- HLA-DQA1 (major histocompatibility complex, class II, DQ alpha 1): implicated, IAGP PMID:25975240
- PTGS2 (prostaglandin-endoperoxide synthase 2): marker, IEP PMID:9487340
- CYSLTR1 (cysteinyl leukotriene receptor 1): marker, IEP PMID:17641958
- TBXA2R (thromboxane A2 receptor): implicated, IAGP PMID:15898979; IAGP PMID:17496729
- TBX21 (T-box transcription factor 21): implicated, IAGP PMID:15806396
- CYSLTR2 (cysteinyl leukotriene receptor 2): implicated, IAGP PMID:15970796
- CACNG6 (calcium voltage-gated channel auxiliary subunit gamma 6): implicated, IAGP PMID:20860846
- PTGDR2 (prostaglandin D2 receptor 2): implicated, IAGP PMID:19796209
- LTC4S (leukotriene C4 synthase): marker, IEP PMID:9466979 | implicated, IAGP PMID:10970818; IAGP PMID:9393345
- HLA-DQB1 (major histocompatibility complex, class II, DQ beta 1): implicated, IAGP PMID:25975240
- HSPA1B (heat shock protein family A (Hsp70) member 1B): implicated, IAGP PMID:23392055; IAGP PMID:31131755
- PTGIR (prostaglandin I2 receptor): implicated, IAGP PMID:17496729
- TAP2 (transporter 2, ATP binding cassette subfamily B member): implicated, IAGP PMID:21796142
- CCR3 (C-C motif chemokine receptor 3): marker, IEP PMID:20022477
- FANCC (FA complementation group C): implicated, IAGP PMID:21670957

Shown not to apply (4):
- PTGDR (prostaglandin D2 receptor): not implicated, IAGP PMID:17496729
- PTGFR (prostaglandin F receptor): not implicated, IAGP PMID:17496729
- PTGER3 : not implicated, IAGP PMID:20587336
- PTGER2 : not implicated, IAGP PMID:17496729; IAGP PMID:20587336

Further genes annotated to more specific terms (1):
NOS2

Identifier: DOID:0080822
Synonyms: AERD; aspirin exacerbated respiratory disease; aspirin-induced asthma; Aspirin Induced Asthmas; Aspirin Induced Asthma Syndrome; Aspirin-Induced Asthma Syndromes
Parent terms: is a drug allergy; is a intrinsic asthma
Child terms with annotated genes: asthma, nasal polyps, and aspirin intolerance (3)
